SLC39A13
Homo sapiens, miEAA, miRTarBase mature

microRNAs (14):
hsa-miR-6886-3p, hsa-miR-4286, hsa-miR-6734-3p, hsa-miR-3943, hsa-miR-4313, hsa-miR-484, hsa-miR-1225-3p, hsa-miR-6801-3p, hsa-miR-1233-3p, hsa-miR-6810-3p, hsa-miR-2355-5p, hsa-miR-18a-3p, hsa-miR-6752-3p, hsa-miR-938
